# isocitrate dehydrogenase (NAD+) activity (GO:0004449)

Organism: Homo sapiens
Source: miEAA, GO Annotations indirect mature

microRNAs (23):
hsa-miR-103a-3p, hsa-miR-107, hsa-miR-1184, hsa-miR-16-5p, hsa-miR-3125, hsa-miR-3150b-3p, hsa-miR-3154, hsa-miR-320a-3p, hsa-miR-3916, hsa-miR-4434, hsa-miR-4516, hsa-miR-4524b-3p, hsa-miR-4784, hsa-miR-5703, hsa-miR-6731-5p, hsa-miR-6760-5p, hsa-miR-6770-5p, hsa-miR-6847-5p, hsa-miR-6859-5p, hsa-miR-7-5p, hsa-miR-7515, hsa-miR-8085, hsa-miR-922
